regulation of transcription by RNA polymerase II
Candida tropicalis MYA-3404, Gene Ontology annotations

Any process that modulates the frequency, rate or extent of transcription mediated by RNA polymerase II.

Identifier: GO:0006357
Synonyms: regulation of transcription from Pol II promoter; regulation of transcription from RNA polymerase II promoter
Parent terms: is a regulation of DNA-templated transcription
Regulates: regulates transcription by RNA polymerase II
Child terms with annotated genes: negative regulation of transcription by RNA polymerase II (22); carbon catabolite regulation of transcription from RNA polymerase II promoter (6); positive regulation of transcription by RNA polymerase II (67); regulation of ribosomal protein gene transcription by RNA polymerase II (1)
Aspect: biological process
Evidence codes: IEA electronic annotation

Genes annotated directly: acts upstream of or within, IEA (81):
- CTRG_05552 (mediator of RNA polymerase II transcription subunit 14)
- MED15 (Med15p)
- FCR3 (Fcr3p)
- MIG1 (transcription factor)
- MED7 (mediator complex subunit)
- MED17 (Med17p)
- SRB9 (Srb9p)
- TAC1 (Tac1p)
- MET4 (Met4p)
- FKH2 (forkhead family transcription factor)
- UGA33 (Uga33p)
- CTRG_04592 (transcription elongation factor DST1)
- CSR1 (Csr1p)
- RPD3 (Rpd3p)
- CRZ2 (Crz2p)
- TRY4 (Try4p)
- TRY5 (Try5p)
- MED9 (Med9p)
- SPT5 (transcription elongation factor)
- DAL81 (Dal81p)
- SPT6 (chromatin-remodeling histone chaperone)
- HAP31 (Hap31p)
- MNL1 (Mnl1p)
- NGS1 (Ngs1p)
- TAF14 (TATA-binding protein-associated factor)
- TRY6 (Try6p)
- MED4 (Med4p)
- MED5 (Med5p)
- NCB2 (negative cofactor 2 transcription regulator complex subunit)
- SNF5 (Snf5p)
- ESA1 (NuA4 histone acetyltransferase complex catalytic subunit)
- MED1 (Med1p)
- CAP1 (DNA-binding transcription factor)
- MED8 (Med8p)
- RIM101 (alkaline-responsive transcriptional regulator)
- MED20 (Med20p)
- HAP43 (Hap43p)
- BCR1 (transcription factor BCR1)
- SKN7 (kinase-regulated stress-responsive transcription factor)
- REP1 (Rep1p)
- HAP5 (Hap5p)
- BRG1 (GATA-type transcription factor BRG1)
- HAP42 (Hap42p)
- MED22 (Med22p)
- GCR3 (Gcr3p)
- MRR2 (Mrr2p)
- FGR27 (Fgr27p)
- CAS5 (Cas5p)
- ZCF39 (Zcf39p)
- ADA2 (chromatin-binding transcription regulator)
- CTRG_01953 (uncharacterized protein)
- RFG1 (HMG domain-containing transcriptional repressor)
- HAP3 (Hap3p)
- ZCF31 (Zcf31p)
- NDT80 (transcription factor)
- LEU3 (leucine-responsive transcriptional regulator)
- ARG81 (Arg81p)
- ZCF8 (Zcf8p)
- MED10 (mediator complex subunit)
- CPH2 (Cph2p)
- ZNC1 (Znc1p)
- SRB8 (Srb8p)
- CZF1 (Zn(II)2Cys6 transcription factor CZRF1)
- WAR1 (War1p)
- CTRG_04509 (uncharacterized protein)
- ZCF24 (Zcf24p)
- CBK1 (serine/threonine protein kinase)
- CTRG_03543 (Elongator subunit)
- MED18 (Med18p)
- RLM1 (Rlm1p)
- TRY3 (Try3p)
- HDA1 (histone deacetylase)
- EFH1 (KilA-N domain-containing transcriptional regulator EFH1)
- NOT3 (CCR4-NOT core subunit)
- SKO1 (Sko1p)
- SUC1 (transcription factor)
- MED11 (Med11p)
- ROB1 (Zn(II)2Cys6 transcription factor ROB1)
- TEC1 (transcription factor TEC1)
- GCN4 (amino acid starvation-responsive transcription factor)
- CTRG_02245 (mediator of RNA polymerase II transcription subunit 6)

Further genes annotated to more specific terms (71):
- TOR1 (phosphatidylinositol kinase-related protein kinase)
- SFL2 (Sfl2p)
- MBP1 (transcription factor)
- CTRG_03606 (uncharacterized protein)
- GAT1 (Gat1p)
- MSS11 (Mss11p)
- LYS144 (Lys144p)
- CTRG_03210 (uncharacterized protein)
- SFL1 (Sfl1p)
- PDC2 (Pdc2p)
- FHL1 (Fhl1p)
- ASH1 (DNA-binding transcription repressor)
- MAC1 (Mac1p)
- GRF10 (Grf10p)
- HST7 (mitogen-activated protein kinase kinase)
- CTRG_05638 (uncharacterized protein)
- RFX2 (Rfx2p)
- STP1 (Stp1p)
- ACE2 (DNA-binding transcription factor)
- SET1 (histone methyltransferase)
- SSN3 (cyclin-dependent serine/threonine protein kinase)
- CTRG_01933 (uncharacterized protein)
- CTA26 (Cta26p)
- SFU1 (Sfu1p)
- SFP1 (zinc-coordinating transcription factor)
- SNF2 (SWI/SNF catalytic subunit)
- NRG1 (Nrg1p)
- STP2 (Stp2p)
- STB5 (Stb5p)
- OPI1 (transcriptional regulator)
- LYS14 (Lys14p)
- GLE1 (nucleoporin)
- CTA8 (stress-responsive transcription factor)
- MRR1 (Mrr1p)
- ZCF32 (Zcf32p)
- YBP1 (Ybp1p)
- RPN4 (stress-regulated transcription factor)
- CTF1 (Ctf1p)
- HMS1 (Hms1p)
- AHR1 (Zn(II)2Cys6 transcription factor AHR1)
- ZCF25 (Zcf25p)
- WOR1 (transcription factor WOR1)
- CPH1 (homeodomain family transcription factor)
- HAC1 (transcription factor)
- GLN3 (nitrogen-responsive transcriptional regulator)
- GPX3 (Gpx3p)
- SWI4 (SBF complex DNA-binding subunit)
- CDC5 (polo kinase)
- AFT2 (Aft2p)
- GCN5 (histone acetyltransferase)
- MCM1 (transcription factor)
- CRZ1 (DNA-binding transcription factor)
- ASG1 (Asg1p)
- CTA4 (oleate-activated transcription factor)
- RTG3 (Rtg3p)
- FLO8 (Flo8p)
- TCC1 (Tcc1p)
- PUT3 (Put3p)
- ZCF20 (Zcf20p)
- SWI6 (transcriptional regulator)
- INO2 (Ino2p)
- ZCF21 (Zcf21p)
- SWI1 (Swi1p)
- HMO1 (Hmo1p)
- UPC2 (Upc2p)
- SIN3 (transcriptional regulator)
- TYE7 (regulatory transcription factor TYE7)
- RTG1 (Rtg1p)
- CTRG_03022 (uncharacterized protein)
- TBF1 (Tbf1p)
- BAS1 (Myb-related transcription factor BAS1)
